CCN1 (Homo sapiens): relations recorded in MSigDB transcription factor motif sets

CCN1 has its expression controlled by CEBPA; E4F1; ETV4; FOXA1; FOXA2; FOXD3; FOXF2; FOXI1; FOXJ1; FOXO1; FOXO4; GCM1; KLF12; LEF1; NF1; OR5I1; PAX2; POU2F1; POU3F2; RUNX1; SPI1; SRF [PMID 12732141, 12899698]; SRY; TEAD1; TFDP1.
CCN1 has its expression controlled by YY1.